Drugs and their targets in the Therapeutic Target Database (DSigDB)
Organism: Homo sapiens

CHEMBL214240: inhibitor of SLC6A2
CHEMBL566886: inhibitor of SLC6A2
CHEMBL584173: inhibitor of SLC6A2
CHEMBL597530: inhibitor of SLC6A2
CHEMBL609904: inhibitor of SLC6A2
CHEMBL447750: inhibitor of SLC6A2
CHEMBL573897: inhibitor of SLC6A2
CHEMBL592854: inhibitor of SLC6A2
CHEMBL599230: inhibitor of SLC6A2
CHEMBL456639: inhibitor of SLC6A2
CHEMBL565593: inhibitor of SLC6A2
CHEMBL568140: inhibitor of SLC6A2
CHEMBL565639: inhibitor of SLC6A2
CHEMBL256408: inhibitor of SLC6A2
CHEMBL598346: inhibitor of SLC6A2
CHEMBL566001: inhibitor of SLC6A2
3-(3'-furyl)-aniline: inhibitor of SLC6A2
Alpha-Pyrrolidinopentiophenone: inhibitor of SLC6A2
CHEMBL569465: inhibitor of SLC6A2
CHEMBL396328: inhibitor of SLC6A2
CHEMBL566208: inhibitor of SLC6A2
CHEMBL566050: inhibitor of SLC6A2
CHEMBL448912: inhibitor of SLC6A2
CHEMBL202420: inhibitor of SLC6A2
CHEMBL301514: inhibitor of SLC6A2
CHEMBL439030: inhibitor of SLC6A2
CHEMBL202479: inhibitor of SLC6A2
Reboxetine: inhibitor of SLC6A4, SLC6A2; drug s of SLC6A2; blocker of SLC6A2
CHEMBL386224: inhibitor of SLC6A2
CHEMBL567932: inhibitor of SLC6A2
CHEMBL575930: inhibitor of SLC6A2
CHEMBL583332: inhibitor of SLC6A2
CHEMBL583750: inhibitor of SLC6A2
CHEMBL573972: inhibitor of SLC6A2
CHEMBL203403: inhibitor of SLC6A2
CHEMBL207712: inhibitor of SLC6A2
CHEMBL583751: inhibitor of SLC6A2
CHEMBL573766: inhibitor of SLC6A2
CHEMBL315697: inhibitor of SLC6A2
CHEMBL296602: inhibitor of SLC6A2
